# PMC7789255 F2

Organism: Homo sapiens
Source: Enrichr library PFOCR Pathways 2023
Set type: genes read from a pathway figure of a published paper
Resource: https://pfocr.wikipathways.org/

Genes (13):
ALDH1A1, CRABP2, CYP26B1, FSHR, KIT, LRAT, NANOS2, RARG, RBP4, RDH10, RXRA, STRA6, STRA8

Study: PMC7789255
